# trans-synaptic signaling by trans-synaptic complex, modulating synaptic transmission

Organism: Rattus norvegicus
Source: Gene Ontology annotations
Aspect: biological process
Evidence codes: EXP inferred from experiment; IDA direct assay; IEA electronic annotation; ISO sequence orthology

Cell-cell signaling between presynapse and postsynapse, mediated by transynaptic protein complexes, that modulates the synaptic transmission properties of the synapse.

Genes annotated directly (4):
- Cbln1 (cerebellin 1 precursor): involved in, IEA; ISO
- Cbln2 (cerebellin 2 precursor): involved in, IEA; ISO
- Grid1 (glutamate ionotropic receptor delta type subunit 1): involved in, IEA; ISO
- Nptn (neuroplastin): involved in, EXP (occurs in Schaffer collateral - CA1 synapse) PMID:10759566; IDA (occurs in Schaffer collateral - CA1 synapse) PMID:10759566

Genes annotated directly: involved in, ISO (4):
- Efnb3 (ephrin B3)
- Grid2 (glutamate ionotropic receptor delta type subunit 2)
- Nrxn1 (neurexin 1)
- Nrxn3 (neurexin 3)

Identifier: GO:0099557
Parent terms: is a trans-synaptic signaling by trans-synaptic complex; is a trans-synaptic signaling, modulating synaptic transmission
